Organism: Homo sapiens
Source: miEAA, miRTarBase mature

microRNAs (23):
hsa-miR-101-3p, hsa-miR-128-3p, hsa-miR-1290, hsa-miR-216a-3p, hsa-miR-27a-3p, hsa-miR-27b-3p, hsa-miR-3163, hsa-miR-3167, hsa-miR-335-5p, hsa-miR-33a-3p, hsa-miR-340-5p, hsa-miR-3662, hsa-miR-3667-5p, hsa-miR-3681-3p, hsa-miR-379-3p, hsa-miR-380-3p, hsa-miR-411-3p, hsa-miR-4307, hsa-miR-4495, hsa-miR-5004-3p, hsa-miR-513a-5p, hsa-miR-876-5p, hsa-miR-98-5p

microRNA set: C8orf4
